cAMP-dependent protein kinase complex
Sus scrofa, Gene Ontology annotations

An enzyme complex, composed of regulatory and catalytic subunits, that catalyzes protein phosphorylation. Inactive forms of the enzyme have two regulatory chains and two catalytic chains; activation by cAMP produces two active catalytic monomers and a regulatory dimer.

Identifier: GO:0005952
Synonyms: 3',5' cAMP-dependent protein kinase complex; 3',5'-cAMP-dependent protein kinase complex; adenosine 3',5'-cyclophosphate-dependent protein kinase complex; cyclic AMP-dependent protein kinase complex
Parent terms: is a intracellular protein-containing complex; is a serine/threonine protein kinase complex
Aspect: cellular component
Evidence codes: IBA biological aspect of ancestor; IEA electronic annotation

Genes annotated directly: part of, IEA; IBA (4):
- PRKAR1B (protein kinase cAMP-dependent type I regulatory subunit beta)
- PRKAR2A (protein kinase cAMP-dependent type II regulatory subunit alpha)
- PRKAR2B (protein kinase cAMP-dependent type II regulatory subunit beta)
- PRKAR1A (protein kinase cAMP-dependent type I regulatory subunit alpha)

Genes annotated directly: part of, IBA (5):
- A0A287ANG8
- AKAP14 (A-kinase anchoring protein 14)
- LOC106504268 (protein kinase cAMP-dependent X-linked catalytic subunit)
- PRKACA (protein kinase cAMP-activated catalytic subunit alpha)
- PRKACB (protein kinase cAMP-activated catalytic subunit beta)
